GO term: microtubule severing ATPase activity
Species: Gallus gallus
Database: Gene Ontology annotations
Description: Catalysis of the reaction: ATP + H2O = ADP + phosphate. Catalysis of the severing of a microtubule at a specific spot along its length, coupled to the hydrolysis of ATP.
Identifier: GO:0008568
Synonyms: ATP phosphohydrolase (tubulin-dimerizing); microtubule-severing ATPase activity
Parent terms: is a polypeptide conformation or assembly isomerase activity; is a catalytic activity, acting on a protein; is a ATP-dependent activity; is a microtubule destabilizing activity
Aspect: molecular function
Evidence codes: IBA biological aspect of ancestor; IEA electronic annotation; ISS sequence or structural similarity

Genes annotated directly (7):
- FIGN (fidgetin, microtubule severing factor): enables, IBA
- FIGNL1 (fidgetin like 1): enables, IBA
- FIGNL2 (fidgetin like 2): enables, IBA
- KATNA1 (katanin catalytic subunit A1): enables, IEA; IBA
- KATNAL1 (katanin catalytic subunit A1 like 1): enables, IEA; IBA
- KATNAL2 (katanin catalytic subunit A1 like 2): enables, IEA
- SPAST (spastin): enables, IEA; ISS; IBA
